Organism: Macaca mulatta
Source: Gene Ontology annotations
Aspect: molecular function
Evidence codes: IBA biological aspect of ancestor; IEA electronic annotation

Genes annotated directly (3):
- GTF2B (general transcription factor IIB): enables, IBA
- NAA10 (N-alpha-acetyltransferase 10, NatA catalytic subunit): enables, IEA | contributes to, IEA
- NAA15 (N-alpha-acetyltransferase 15, NatA auxiliary subunit): contributes to, IEA

Genes annotated directly: enables, IEA (38):
NAT2, G7N316, NAT10, NAT1, NAGS, NAT8, AANAT, CREBBP, NAA60, NAT16, NAT9, F6TB05, KAT2A, SAT2, ACAT2, SATL1, SPHK1, EP300, KAT2B, NAA80, ESCO2, ACAA2, SAT1, NATD1, KAT8,
ELP3, NAT14, KAT14, NAA40, ESCO1, MOGAT2, ATAT1, NAA11, NAA20, NAA30, GNPNAT1, KAT6A, NAA50

Further genes annotated to more specific terms (48):
LPCAT2 ATF2 ING4 HADHB GNPAT KAT5 CDY NCOA3 BRPF1 CASD1 TAF10 DLAT LCAT F6TCP3 BRPF3 GCAT IFNB1 LOC106995435 PAFAH1B3 POMK NCOA1 FASN F7CRT4 PHF10 LPCAT1
CLOCK SMARCE1 KAT7 KAT6B GTF3C4 F7CFF5 ACAA1 TAF1L BRD1 LPCAT4 USP22 TAF1 PDHX PAFAH1B2 CUL5 ACAT1 MCM3AP ING3 JADE1 HAT1 CHAT CRAT MEAF6

GO term: acetyltransferase activity
Catalysis of the transfer of an acetyl group to an acceptor molecule.
Identifier: GO:0016407
Synonyms: acetylase activity
Parent terms: is a acyltransferase activity, transferring groups other than amino-acyl groups
Child terms with annotated genes: N-acetyltransferase activity (56); O-acetyltransferase activity (10); S-acetyltransferase activity (4); C-acetyltransferase activity (9); platelet-activating factor acetyltransferase activity (4); tRNA uridine(34) acetyltransferase activity (1)
